SLC35E3 (Homo sapiens): relations recorded in curated interaction databases

SLC35E3 interacts with ADIPOQ (IntAct/BioGRID) [PMID 32296183]; ATP6V0C (IntAct/BioGRID) [PMID 32296183]; BAG3 (BioGRID) [PMID 23824909]; BCL2L2 (IntAct/BioGRID) [PMID 32296183]; BCL2L2-PABPN1 (IntAct/BioGRID) [PMID 32296183]; BIK (IntAct/BioGRID) [PMID 32296183]; BNIP2 (IntAct/BioGRID) [PMID 32296183]; C4orf3 (IntAct/BioGRID) [PMID 32296183]; CSGALNACT2 (IntAct/BioGRID) [PMID 32296183]; FAM209A (IntAct/BioGRID) [PMID 32296183]; FFAR2 (IntAct/BioGRID) [PMID 32296183]; FXYD6 (IntAct/BioGRID) [PMID 32296183]; GET1 (IntAct/BioGRID) [PMID 32296183]; GPR25 (IntAct/BioGRID) [PMID 32296183]; HNF4A (BIND) [PMID 14988562]; LNPEP (IntAct/BioGRID) [PMID 32296183]; LRRC59 (BioGRID) [PMID 34079125]; MYC (BIND) [PMID 12808131]; PLP1 (IntAct/BioGRID) [PMID 32296183]; RNF5 (IntAct) [PMID 32296183]; RUSF1 (IntAct/BioGRID) [PMID 32296183]; SELENOK (IntAct/BioGRID) [PMID 32296183]; SLC66A2 (IntAct/BioGRID) [PMID 32296183]; SPG21 (IntAct/BioGRID) [PMID 32296183]; SSMEM1 (IntAct/BioGRID) [PMID 32296183].
SLC35E3 interacts with TAF1 (BIND) [PMID 12808131]; TMEM14B (IntAct/BioGRID) [PMID 32296183]; TMEM234 (IntAct/BioGRID) [PMID 32296183]; TMEM60 (IntAct/BioGRID) [PMID 32296183]; TTPA (IntAct/BioGRID) [PMID 32296183].